Pathway: naproxen pharmacodynamics pathway
Species: Homo sapiens
Database: Rat Genome Database Pathway Ontology annotations
Description: The pathway of naproxen-target interaction and of the biochemical or physiological responses to drug. Naproxen is an inhibitor of cyclooxygenase enzymes used in the treatment of pain and inflammation. Genetic variations can cause differences in the response of the organism to the drug.
Identifier: PW:0001915
Parent terms: is a naproxen drug pathway
Evidence codes: EXP inferred from experiment

Genes annotated directly: EXP from SMPDB (29):
- EPHX2 (epoxide hydrolase 2)
- PTGIS (prostaglandin I2 synthase)
- PTGS2 (prostaglandin-endoperoxide synthase 2)
- LTC4S (leukotriene C4 synthase)
- GGT1 (gamma-glutamyltransferase 1)
- PTGS1 (prostaglandin-endoperoxide synthase 1)
- CYP2J2 (cytochrome P450 family 2 subfamily J member 2)
- CYP2B6 (cytochrome P450 family 2 subfamily B member 6)
- PLA2G4B (phospholipase A2 group IVB)
- PTGDS (prostaglandin D2 synthase)
- PRXL2B (peroxiredoxin like 2B)
- TBXAS1 (thromboxane A synthase 1)
- ALOX5 (arachidonate 5-lipoxygenase)
- CBR1 (carbonyl reductase 1)
- CYP4F2 (cytochrome P450 family 4 subfamily F member 2)
- CYP2U1 (cytochrome P450 family 2 subfamily U member 1)
- ALOX12 (arachidonate 12-lipoxygenase, 12S type)
- CYP2E1 (cytochrome P450 family 2 subfamily E member 1)
- GPX1 (glutathione peroxidase 1)
- CYP4F3 (cytochrome P450 family 4 subfamily F member 3)
- CYP2C8 (cytochrome P450 family 2 subfamily C member 8)
- ALOX12B (arachidonate 12-lipoxygenase, 12R type)
- CYP4A11 (cytochrome P450 family 4 subfamily A member 11)
- CYP4F8 (cytochrome P450 family 4 subfamily F member 8)
- PTGES (prostaglandin E synthase)
- ALOX15B (arachidonate 15-lipoxygenase type B)
- ALOX15 (arachidonate 15-lipoxygenase)
- LTA4H (leukotriene A4 hydrolase)
- AKR1C3 (aldo-keto reductase family 1 member C3)
